Organism: Sus scrofa
Source: Gene Ontology annotations
Aspect: biological process
Evidence codes: IEA electronic annotation

Genes annotated directly (1):
- TREM2 (triggering receptor expressed on myeloid cells 2): involved in, IEA

GO term: regulation of hippocampal neuron apoptotic process
Any process that modulates the occurrence or rate of cell death by apoptotic process in hippocampal neurons.
Identifier: GO:0110089
Parent terms: is a regulation of neuron apoptotic process
Regulates: regulates hippocampal neuron apoptotic process
